microRNA set: Dazap2
Species: Mus musculus
Database: miEAA, miRTarBase mature

microRNAs (1):
- mmu-miR-149-5p
